# secretion

Organism: Rattus norvegicus
Source: Gene Ontology annotations
Aspect: biological process
Further genes annotated only to more specific terms: 566
Evidence codes: IBA biological aspect of ancestor; IEA electronic annotation; IEP expression pattern; ISO sequence orthology; TAS traceable author statement

The controlled release of a substance by a cell or a tissue.

Genes annotated directly (8):
- Anxa1 (annexin A1): involved in, IEA
- Anxa2 (annexin A2): involved in, IEA
- Anxa6 (annexin A6): involved in, TAS PMID:12105190
- Ca2 (carbonic anhydrase 2): acts upstream of or within, ISO
- Ca9 (carbonic anhydrase 9): acts upstream of or within, ISO
- Fbln5 (fibulin 5): involved in, ISO
- Ptges2 (prostaglandin E synthase 2): acts upstream of or within, ISO
- Unc13d (unc-13 homolog D): involved in, IEP PMID:10861235; IBA

Identifier: GO:0046903
Parent terms: is a transport
Child terms with annotated genes: histamine secretion (13); peptide secretion (89); body fluid secretion (102); canalicular bile acid transport (6); icosanoid secretion (29); secretion by cell (408); secretion by tissue (29); acid secretion (41); surfactant secretion (4)
